Systemic Lupus Erythematosus
Homo sapiens, miEAA, HMDD precursor

microRNAs (74):
hsa-let-7a-5p, hsa-let-7d, hsa-let-7e, hsa-mir-101-1, hsa-mir-101-2, hsa-mir-106a, hsa-mir-1246, hsa-mir-125b-1, hsa-mir-125b-2, hsa-mir-126, hsa-mir-141, hsa-mir-142, hsa-mir-145, hsa-mir-146a, hsa-mir-148a, hsa-mir-150, hsa-mir-152, hsa-mir-155, hsa-mir-15b, hsa-mir-17, hsa-mir-181a-1, hsa-mir-181a-2, hsa-mir-181c, hsa-mir-18b, hsa-mir-192,
hsa-mir-19b-1, hsa-mir-200a, hsa-mir-200b, hsa-mir-200c, hsa-mir-203a, hsa-mir-205, hsa-mir-20a, hsa-mir-21, hsa-mir-210, hsa-mir-22, hsa-mir-221, hsa-mir-223, hsa-mir-224, hsa-mir-25, hsa-mir-29b-1, hsa-mir-29b-2, hsa-mir-29c, hsa-mir-3074, hsa-mir-30a, hsa-mir-31, hsa-mir-3148, hsa-mir-324, hsa-mir-326, hsa-mir-328, hsa-mir-335,
hsa-mir-342, hsa-mir-345, hsa-mir-34a, hsa-mir-34b, hsa-mir-361, hsa-mir-362, hsa-mir-371b, hsa-mir-380, hsa-mir-410, hsa-mir-429, hsa-mir-4732, hsa-mir-494, hsa-mir-5100, hsa-mir-532, hsa-mir-556, hsa-mir-569, hsa-mir-579, hsa-mir-6088, hsa-mir-629, hsa-mir-638, hsa-mir-744, hsa-mir-758, hsa-mir-93, hsa-mir-98
